Organism: Mus musculus
Source: MSigDB 2026.2.Mm, Mammalian Phenotype Ontology

Members (56):
- Serp1 (stress-associated endoplasmic reticulum protein 1)
- Tenm4 (teneurin transmembrane protein 4)
- Tbx19 (T-box 19)
- Ccdc198 (coiled-coil domain containing 198)
- Klhl12 (kelch-like 12)
- Trim13 (tripartite motif-containing 13)
- Adnp2 (ADNP homeobox 2)
- Nell1 (NEL-like 1)
- Npc2 (NPC intracellular cholesterol transporter 2)
- Brd9 (bromodomain containing 9)
- Gdap1 (ganglioside-induced differentiation-associated-protein 1)
- Erlin1 (ER lipid raft associated 1)
- Fancg (Fanconi anemia, complementation group G)
- Mrap (melanocortin 2 receptor accessory protein)
- Avpr1b (arginine vasopressin receptor 1B)
- Nr5a1 (nuclear receptor subfamily 5, group A, member 1)
- Abcb9 (ATP-binding cassette, sub-family B member 9)
- Nxn (nucleoredoxin)
- B4galt1 (UDP-Gal:betaGlcNAc beta 1,4- galactosyltransferase, polypeptide 1)
- Coa5 (cytochrome C oxidase assembly factor 5)
- Cyp11a1 (cytochrome P450, family 11, subfamily a, polypeptide 1)
- Atp6v1b2 (ATPase, H+ transporting, lysosomal V1 subunit B2)
- Fbxo9 (F-box protein 9)
- Slc52a2 (solute carrier protein 52, member 2)
- Rsad1 (radical S-adenosyl methionine domain containing 1)
- Dlgap1 (DLG associated protein 1)
- Hk3 (hexokinase 3)
- Man2b2 (mannosidase 2, alpha B2)
- Tmem237 (transmembrane protein 237)
- Ddost (dolichyl-di-phosphooligosaccharide-protein glycotransferase)
- Crh (corticotropin releasing hormone)
- Pomc (pro-opiomelanocortin-alpha)
- Polb (polymerase (DNA directed), beta)
- Slc30a4 (solute carrier family 30 (zinc transporter), member 4)
- Crhr1 (corticotropin releasing hormone receptor 1)
- Morc2a (microrchidia 2A)
- Gpc2 (glypican 2 cerebroglycan)
- Cxcr2 (C-X-C motif chemokine receptor 2)
- Eya4 (EYA transcriptional coactivator and phosphatase 4)
- Mrgprb2 (MAS-related GPR, member B2)
- Atl3 (atlastin GTPase 3)
- Pah (phenylalanine hydroxylase)
- Psph (phosphoserine phosphatase)
- Acvr1b (activin A receptor, type 1B)
- Acd (adrenocortical dysplasia)
- Mc2r (melanocortin 2 receptor)
- Lamp1 (lysosomal-associated membrane protein 1)
- Nr3c1 (nuclear receptor subfamily 3, group C, member 1)
- Mllt6 (myeloid/lymphoid or mixed-lineage leukemia; translocated to, 6)
- Pgbd1 (piggyBac transposable element derived 1)
- Alad (aminolevulinate, delta-, dehydratase)
- Foxd1 (forkhead box D1)
- Cfd (complement factor D)
- Pbx1 (pre B cell leukemia homeobox 1)
- Hmga2 (high mobility group AT-hook 2)
- Spop (speckle-type BTB/POZ protein)

Gene list: MP_SMALL_ADRENAL_GLANDS
reduced size of the pair of endocrine glands located above the kidney that are responsible for steroid hormone secretion from the cortex and neurotransmitter (such as epinephrine and norepinephrine) secretion from the medulla
Exact source: MP:0002768
